# Growth hormone deficiency

Organism: Homo sapiens
Source: Enrichr library Rare Diseases GeneRIF Gene Lists
Set type: genes associated with a disease
Resource: https://www.ncbi.nlm.nih.gov/gene/about-generif

Genes (252):
GC POU1F1 TP53 CDON GHRL ATF4 PAX6 PURA KIAA0753 ALPL LHX2 BRCA1 SOCS2 AKT1 UXT PKM NKX2-1 ADIPOR1 ERBB3 ADIPOQ KCNQ1 TNFSF11 CCND1 PROKR2 IGF1
TGFB1 NR4A3 AICDA HESX1 GH1 BGLAP RB1 COL1A1 NOS3 NPR2 GNRHR2 PAX7 IGFBP3 CDK9 HAMP GPR101 SLC16A2 RNPC3 DDIT3 APOE ADAT3 STAT6 NTS ANOS1 SOS2
CDT1 ALMS1 GNRH1 SIM1 PTPN6 TOP2A LIN28A IL27 CYP2A6 CCDC8 GHRHR PGM1 LIPE SRD5A2 CETP GHR DMXL2 ADAM9 HIF1A POMC MIR520C IRF6 SLC39A2 PCGF2 IRS1
SLC39A8 PTH SOX2 IGFBP4 CLCN5 GJB1 SOX3 RAC3 NAT2 GCG SDC1 CHN2 PHOX2B HS6ST1 THBD KL SEMA3E CYP1A2 ADAMTSL2 CORIN IRS2 SHOX PROP1 F5 TMPRSS6
SRSF2 PPP2CA ARRB1 MYB TLE5 PHF6 LEPR RNF41 FGFR3 ASCL1 GLI2 NR4A1 IGSF1 KISS1R GHRH RXRA BMP2 SPINK5 TRIP13 PAPPA STAT5B CYP21A2 GNAS UBR1 NFKB2
PUS1 PIK3CB UCN3 PPARG CSMD3 KALRN LHB STAT3 THRB MIR373 SLC6A3 IL2RG MC4R PROK2 CDK6 FGF21 NR0B1 USP18 SET OBSL1 WNT11 LPL PCSK1 TSHR VARS2
NCOR1 HMGA2 ADRB1 TAC3 TBX3 NF1 VEGFA XYLT1 SLC3A1 XDH FAM111A PPARD SPTSSB NSMF CXCL8 TACR3 CRH PTHLH OTX2 SECISBP2 ESR1 PTPN1 GNRHR IGF1R AR
TBCE WNT7B HSD11B1 THRA SMAD7 PTH1R MTHFR EPO TBX19 NPPB AMH LRP6 CHD7 MIR21 IARS2 FLT1 LEP AIP SRSF1 GAST FSHB FNDC5 IGFALS VDR G3BP2
ARNT2 CYP2D6 G6PC3 FGF8 SMARCB1 F2 PRL GJA1 GSTT1 PLAT MC2R ERRFI1 GPHA2 POR SMN2 FGFR1 EGFR AMHR2 TNFRSF11B PREPL STX16 HJV CUL7 LHX4 ACP5
ITGB4 YKT6 GHSR CELSR2 FGF23 IL6 SPINT2 TNF RANBP2 SHOC2 SERPINE1 SMCHD1 GSTM1 GATA3 LHX3 ITGA6 CAMKMT RPS6KA5 INSR SLC39A1 PNPLA2 PTEN CYP19A1 GREB1 IGF2
NSF KLB
